# response to gonadotropin-releasing hormone

Organism: Rattus norvegicus
Source: Gene Ontology annotations
Aspect: biological process
Evidence codes: IEA electronic annotation; IEP expression pattern; ISO sequence orthology; ISS sequence or structural similarity

Any process that results in a change in state or activity of a cell or an organism (in terms of movement, secretion, enzyme production, gene expression, etc.) as a result of a gonadotropin-releasing hormone stimulus. Gonadotropin-releasing hormone (GnRH) is a peptide hormone responsible for the release of follicle-stimulating hormone (FSH) and luteinizing hormone (LH) from the anterior pituitary. GnRH is synthesized and released by the hypothalamus.

Genes annotated directly (2):
- Tcf12 (transcription factor 12): involved in, ISS; IEA; ISO
- Nr5a1 (nuclear receptor subfamily 5, group A, member 1): involved in, IEP PMID:17344471

Further genes annotated to more specific terms (8):
Akr1c3, Anxa5, Crhbp, Gnrhr, Gpr173, Mgarp, Rap1b, Umodl1

Identifier: GO:0097210
Synonyms: response to GnRH
Parent terms: is a response to peptide hormone
Child terms with annotated genes: cellular response to gonadotropin-releasing hormone (8)
